Organism: Saccharomyces cerevisiae
Source: TFLink, small-scale evidence

Targets (8):
- GPP2 (glycerol-1-phosphatase GPP2): array technology/partial DNA sequence identification by hybridization,chromatin immunoprecipitation array,chromatin immunoprecipitation assay,northern blot,quantitative reverse transcription pcr [Yeastract]; PMID 19487574, 10722658, 26470684, 24170807, 22973550, 25904326 and 2 more
- GPD1 (glycerol-3-phosphate dehydrogenase (NAD(+)) GPD1): array technology/partial DNA sequence identification by hybridization,chromatin immunoprecipitation array,chromatin immunoprecipitation assay,northern blot,quantitative reverse transcription pcr [GTRD,Yeastract]; PMID 19487574, 10722658, 26775127, 24817120, 10409737, 27924024 and 5 more
- TDH1 (glyceraldehyde-3-phosphate dehydrogenase (phosphorylating) TDH1): array technology/partial DNA sequence identification by hybridization,chromatin immunoprecipitation array,chromatin immunoprecipitation assay,northern blot,quantitative reverse transcription pcr [Yeastract]; PMID 19487574, 10722658, 26775127, 26470684, 24817120, 24170807 and 4 more
- CTT1 (catalase T): chromatin immunoprecipitation assay,northern blot [Yeastract]; PMID 26470684, 24170807, 11336700, 10409737, 22973550
- SPS100 (Sps100p): chromatin immunoprecipitation assay,northern blot [Yeastract]; PMID 23435728, 24170807, 18931682
- HSP12 (lipid-binding protein HSP12): chromatin immunoprecipitation assay,northern blot [GTRD,Yeastract]; PMID 24817120, 10409737, 27924024, 24170807, 22973550, 11336700 and 2 more
- GRE1 (Gre1p): array technology/partial DNA sequence identification by hybridization,chromatin immunoprecipitation assay,northern blot [Yeastract]; PMID 24170807, 25904326, 23435728, 26470684
- YCT1 (Yct1p): tag visualisation by enzyme assay [Yeastract]; PMID 24170807, 29982432

Transcription factor: HOT1 (Hot1p)
